Organism: Caenorhabditis elegans
Source: WormEnrichr library GO Biological Process GeneRIF Predicted zscore
Set type: genes predicted for the term from their co-expression with genes already linked to it

Genes (200):
vav-1, mig-6, klp-4, let-805, lit-1, egl-30, tol-1, clc-8, mig-39, ddr-2, T13H5.1, ajm-1, unc-116, F14B8.5, frm-7, hda-4, rgl-1, unc-83, mrp-1, fdgt-1, C14A4.12, ttx-1, deb-1, ret-1, vhp-1,
tln-1, C36E8.4, gei-1, bam-2, plx-2, F32B5.6, frm-5.1, pamn-1, vab-10, tag-123, zfh-2, F07C6.4, T04B8.5, Y75B8A.6, ten-1, madd-2, plc-1, pezo-1, chd-7, unc-70, B0198.3, spv-1, W01C8.5, Y64G10A.7, enpl-1,
pan-1, dre-1, din-1, col-76, F55H12.3, par-1, rbc-1, slo-1, dapk-1, gfrl-1, zag-1, gon-2, gogo-1, kin-29, wdfy-3, pry-1, cdh-9, mnk-1, cdh-3, Y43F8C.3, toca-1, exc-5, Y39G10AR.11, ZC443.3, egl-15,
F39C12.1, rga-9, unc-82, cst-2, etr-1, egl-8, unc-16, ZC506.1, dgn-1, hlb-1, hum-6, rig-1, F26F12.3, fln-2, ikb-1, lrk-1, ebax-1, dep-1, camt-1, mig-38, ldb-1, hif-1, snf-1, dnbp-1, uig-1,
rpi-2, cam-1, prmn-1, chts-1, C06B8.7, gei-8, zoo-1, sup-37, fasn-1, lrp-2, set-19, W03G11.4, klc-2, eps-8, kpc-1, trpa-1, wdr-62, ephx-1, mlk-1, tub-2, miz-1, rig-3, shn-1, toe-4, ddr-1,
spc-1, hum-4, ncr-1, dip-2, alg-1, C08G9.2, crb-1, let-526, apa-2, ttyh-1, myrf-2, dys-1, C34F6.10, gly-6, ptp-3, F46H5.4, atgp-1, inx-10, F10G8.8, mig-10, cest-17, sdpn-1, unc-53, rpm-1, cbp-1,
nlr-1, apl-1, soc-2, dlg-1, F46G10.2, egl-19, F54D1.6, daf-19, aat-3, unc-44, F28C1.3, jph-1, K02A6.3, lrp-1, unc-73, unc-33, zfp-1, F43B10.1, lrch-1, lfe-2, acy-3, mml-1, cdh-1, syg-1, jac-1,
T23F2.2, F25F8.1, egl-44, gck-4, plx-1, sma-1, ncam-1, blmp-1, sma-9, lin-59, K09F5.6, R03H10.2, ptp-1, lin-14, rsf-1, unc-68, nid-1, exc-7, epg-5, unc-14, lin-17, magi-1, cnt-2, frm-2, gid-2

Gene list: negative regulation of nematode larval development (GO:0061064)
